# BL8105 (AHDC1)

Organism: Homo sapiens
Source: Harmonizome dataset NURSA Protein Complexes
Set type: protein complex
Association: protein-protein complex associations by identification of protein in complex recovered using IP-MS
Measurement: protein complex by immuno-precipitation followed by mass spectrometry

Genes (365):
ACTB, ACTC1, ALDOA, ALPI, ANLN, ANXA1, ANXA2, ANXA3, API5, ARFGAP2, ARFGAP3, ARHGEF2, ARL1, ATAD5, ATP6V1D, C19orf47, C4B, CAND1, CCAR1, CCAR2, CCNB1, CCT2, CCT3, CCT4, CCT5,
CCT6A, CCT7, CCT8, CDC42EP4, CFAP161, CHD4, CHMP2A, CLASP1, CLASP2, CNN2, CNOT10, CNOT2, CNOT6L, COPB1, COPG1, COQ8A, CPSF6, CPSF7, CSE1L, CSTA, CTNND1, DACT1, DBT, DCD, DDB1,
DDIT4, DDX17, DDX21, DDX39A, DDX3X, DDX5, DDX50, DDX52, DHX15, DHX9, DIAPH3, DIDO1, DIMT1, DKC1, DLAT, DLD, DLST, DMAP1, DNM2, DPY19L1, DRG1, DSG1, DSP, DYM, DYNC1LI1,
EBNA1BP2, EEF1A1, EEF1A2, EEF1D, EEF1G, EEF2, EFTUD2, EIF2S1, EIF3F, EIF3G, EIF4A1, EIF4A2, EIF4A3, ELAVL1, ENO1, EPRS1, ERP29, EXOSC10, EXOSC8, FAM161A, FASTKD4, FEN1, FNBP4, FUBP3, FYTTD1,
GAPDH, GAPDHS, GATAD2B, GLYR1, GNL3L, GRB10, GSDME, GSTK1, GTF2I, GTF3C3, GTF3C4, GTF3C5, GTSE1, H1-3, HCFC1, HDAC1, HDAC2, HELLS, HIPK1, HLTF, HNRNPA1, HNRNPA2B1, HNRNPAB, HNRNPC, HNRNPD,
HNRNPF, HNRNPH1, HNRNPK, HNRNPLL, HNRNPM, HNRNPU, HRNR, HSP90AA1, HSP90AB1, HSP90B1, HSPA1B, HSPA1L, HSPA4, HSPA5, HSPA6, HSPA8, HSPA9, HSPB1, HSPD1, ILF2, ILF3, INF2, INTS4, IPO9, IQGAP1,
JUP, KHDRBS1, KIF11, KIF23, KIFC1, KPNA1, KPNA2, KPNA6, KPNB1, LAS1L, LDHA, LDHB, LDLRAP1, LMNA, LMNB1, LRPPRC, LRRC40, MAD1L1, MAGED2, MAP2K2, MATR3, MBD3, MED4, MKI67, MOB1A,
MSH2, MTA2, MTREX, MYBBP1A, MYH14, MYT1L, NACA, NCAPD3, NCBP1, NDRG1, NEFM, NELFB, NIBAN2, NIPBL, NOLC1, NOP56, NOP58, NOP9, NPM1, NR2C2, NR2F6, NSD3, NSUN5, NUCLEOLIN, NUDC,
NUP107, NUP153, NUP155, NUP160, NUP43, NUP98, OGDH, OGDHL, P2RX2, PABPC1, PARP1, PATL1, PCBP1, PCBP2, PDCD6IP, PDHA1, PDHB, PDHX, PDS5A, PDXDC1, PGK1, PHGDH, PIAS2, PICALM, PKM,
PKP3, PLIN4, PNO1, POLDIP3, POLR1C, POLR1E, POLR1G, PPP1CB, PPP1CC, PPP2R1A, PRDX1, PRDX2, PRDX6, PRKCSH, PRPF19, PRPF40A, PSAT1, PSMC6, PSME3, PTBP1, PUF60, PUM1, QKI, RACGAP1, RAD21,
RAD51AP1, RANGAP1, RAVER1, RBM10, RBM14, RBM25, RBM28, RBM39, RBMXL1, RCN1, RFC1, RFC2, RFC3, RFC4, RFC5, RFX1, RIC8A, RIF1, RIN1, RPL10, RPL10A, RPL15, RPL19, RPL3, RPL4,
RPL6, RPL7, RPL7A, RPL8, RPL9, RPLP0, RPRD2, RPS27A, RPS3A, RPS4X, RPS4Y1, RPS8, RRM2, RRN3, RRP12, RUVBL1, RUVBL2, RXRA, RXRB, S100A9, SART1, SCAI, SCYL2, SEPTIN2, SEPTIN9,
SERPINB6, SET, SF3A3, SF3B1, SF3B2, SF3B3, SFN, SFPQ, SLTM, SMARCA5, SMARCC2, SMARCD1, SMARCD2, SMC1A, SMC3, SMC4, SORBS2, SP1, SPAG5, SRP68, STX5, SYMPK, TAF1, TARDBP, TBL1XR1,
TBL3, TCP1, TEX11, TFG, TIA1, TKT, TMPO, TOP1, TOP2A, TOP2B, TPR, TPX2, TRIM28, TRIP13, TRRAP, TRUB1, TUBA1B, TUBA3E, TUBB, TUBB4B, TUBB6, U2AF1, U2AF2, U2SURP, UBA1,
USO1, VCP, VIM, VPS52, WAPL, WDR37, WDR5, WEE1, WRNIP1, XPO1, XPOT, XRCC5, XRCC6, YWHAE, ZMYND8
